# Pluripotent Stem Cells

Organism: Homo sapiens
Source: Enrichr library PanglaoDB Augmented 2021
Set type: marker genes of a cell type
Resource: https://panglaodb.se/

Genes (112):
BEND3, TRIM32, PRDM14, HELLS, SOX2, NUCLEOLIN, NKX1-2, ORC1, DPPA2, FOXI3, BUB1, KDM1A, CDC7, GATA2, NAP1L1, E2F5, FANCD2, NANOGP8, CHEK2, SET, CHAF1A, MSH2, DNA2, GMPS, CBX2,
CCNF, BLM, PLK4, ATAD5, SMARCC1, SLC7A3, PRMT8, POU5F1, GINS1, CDCA7, FGF4, PFAS, NUP107, SUV39H2, HK2, ZSCAN10, CRIPTO, RFC3, LIN28B, FUBP1, KNOP1, CRYGEP, ZIC3, CLDN6, RCC2,
CENPF, DEPDC1B, FBXO5, ZNF296, NDC80, MCM3, SPN, HNRNPU, RFC4, KNTC1, HDAC2, TTF2, ESRP1, MCM4, ZFX, DNMT3B, VASH2, TRIM71, NASP, HNRNPA1, PSIP1, MSH6, TERF1, FANCI, PIF1,
CHEK1, ALPL, MCM10, ZGRF1, WDHD1, RFWD3, SRSF1, PPAT, NPM1, CENPH, TICRR, SUPT16H, GDF3, BUB1B, MCM8, CCNA2, PHF6, CDC6, NANOG, MAD2L1, TERT, HES3, VRTN, SEPHS1, LIG3,
SALL4, LIN28A, AUNIP, NCOA5, NR6A1, KIF11, PAICS, TEX19, OTX2, ERCC6L, PARP1, SGO1
